actomyosin contractile ring contraction
Dictyostelium discoideum, Gene Ontology annotations

The process of an actomyosin ring getting smaller in diameter, in the context of cytokinesis that takes place as part of a cell cycle.

Identifier: GO:0000916
Synonyms: actomyosin contractile ring constriction; contractile ring contraction involved in cell cycle cytokinesis; cytokinesis, actomyosin ring contraction
Parent terms: is a contractile ring contraction; part of actomyosin contractile ring organization
Aspect: biological process
Evidence codes: IGI genetic interaction; IMP mutant phenotype

Genes annotated directly (3):
- ctxA (actin binding protein): involved in, IGI with enlA PMID:17050732
- enlA (actin binding protein): acts upstream of or within, IGI with ctxA PMID:17050732
- talA (hypothetical protein): acts upstream of or within, IMP PMID:22826231
